posterior neural keel
Danio rerio, FishEnrichr library Anatomy GeneRIF Predicted zscore

Set type: genes predicted for the term from their co-expression with genes already linked to it

Genes (56):
hoxb1a, six3b, gpc4, smo, yap1, dlx3b, gbx2, col4a5, cldn5a, col4a6, fgfr2, her8a, pcdh18b, nr2e1, znf503, frem1b, hoxd4a, ptch2, zeb1b, gli1, sulf1, foxc1a, dld, alcamb, nrarpa,
gli2b, selenon, boc, sec31a, lama1, crabp2a, dla, greb1, gli2a, cdon, meox1, sox9a, fras1, cemip2, her12, meis1b, zbtb16a, vangl2, epha4a, wnt5b, lamb1a, mdka, notch3, cdh2, nr2f1a,
fbn3, tfap2a, isl2a, wls, nkx2.7, neurog1
